ovarian cancer
Xenopus laevis, Alliance of Genome Resources disease annotations

A female reproductive organ cancer that is located in the ovary.

Identifier: DOID:2394
Synonyms: cancer of ovary; malignant ovarian tumor; malignant tumour of ovary; ovarian cancers; ovary cancer; ovary cancers
Parent terms: is a female reproductive organ cancer; is a endocrine gland cancer; is a Ovarian Neoplasms
Child terms with annotated genes: ovary epithelial cancer (117); ovarian germ cell cancer (2); granulosa cell tumor (24); dysgerminoma (10); hereditary breast ovarian cancer syndrome (6)
Evidence codes: IEA electronic annotation

Associated genes (155):
- fgf2.S: marker via orthology, IEA based on FGF2 (Hsa)
- pik3ca.L: implicated via orthology, IEA based on PIK3CA (Hsa)
- cd9.S: marker via orthology, IEA based on CD9 (Hsa)
- tbx3.L: marker via orthology, IEA based on TBX3 (Hsa)
- hif1a.S: marker via orthology, IEA based on HIF1A (Hsa)
- itga8.L: implicated via orthology, IEA based on ITGA8 (Hsa)
- slco1b3.L: marker via orthology, IEA based on SLCO1B3 (Hsa)
- shmt1.L: marker via orthology, IEA based on SHMT1 (Hsa)
- pebp1.2.L: marker via orthology, IEA based on PEBP1 (Hsa)
- ovca2.L: marker via orthology, IEA based on OVCA2 (Hsa)
- crkl.S (v-crk avian sarcoma virus CT10 oncogene homolog-like S homeolog): marker via orthology, IEA based on CRKL (Hsa)
- fas.S: marker via orthology, IEA based on FAS (Hsa)
- comt.L: implicated via orthology, IEA based on COMT (Hsa) | marker via orthology, IEA based on COMT (Hsa)
- egf.L (epidermal growth factor L homeolog): marker via orthology, IEA based on EGF (Hsa)
- ogg1.L: implicated via orthology, IEA based on OGG1 (Hsa)
- hdac3.S: marker via orthology, IEA based on HDAC3 (Hsa)
- calr.S: marker via orthology, IEA based on CALR (Hsa)
- smad2.L: implicated via orthology, IEA based on SMAD2 (Hsa)
- ddr1.L: marker via orthology, IEA based on DDR1 (Hsa)
- apex1.L: implicated via orthology, IEA based on APEX1 (Hsa)
- ovca2.S: marker via orthology, IEA based on OVCA2 (Hsa)
- f2.S: marker via orthology, IEA based on F2 (Hsa)
- spint1.L: marker via orthology, IEA based on SPINT1 (Hsa)
- cd59.L: implicated via orthology, IEA based on CD59 (Hsa)
- cldn4.L: implicated via orthology, IEA based on CLDN4 (Hsa)
- anxa7.S: marker via orthology, IEA based on ANXA7 (Hsa)
- prss8.L: marker via orthology, IEA based on PRSS8 (Hsa)
- mmp1.L: implicated via orthology, IEA based on MMP1 (Hsa)
- prkca.S: implicated via orthology, IEA based on PRKCA (Hsa)
- nasp.L: marker via orthology, IEA based on NASP (Hsa)
- lef1.S: implicated via orthology, IEA based on LEF1 (Hsa)
- mmp1.S: implicated via orthology, IEA based on MMP1 (Hsa)
- ercc1.L: marker via orthology, IEA based on ERCC1 (Hsa)
- slco1b3.S: marker via orthology, IEA based on SLCO1B3 (Hsa)
- eef1a2.L: implicated via orthology, IEA based on EEF1A2 (Hsa)
- ebag9.S: marker via orthology, IEA based on EBAG9 (Hsa)
- sod2.L: implicated via orthology, IEA based on SOD2 (Hsa)
- utrn.S: marker via orthology, IEA based on UTRN (Hsa)
- mbl2.L: marker via orthology, IEA based on MBL2 (Hsa) | implicated via orthology, IEA based on MBL2 (Hsa)
- hmga2.L: implicated via orthology, IEA based on HMGA2 (Hsa)
- opcml.S: implicated via orthology, IEA based on OPCML (Hsa)
- ccn2.S: marker via orthology, IEA based on CCN2 (Hsa)
- efemp2.L: marker via orthology, IEA based on EFEMP2 (Hsa)
- jak1.S: implicated via orthology, IEA based on JAK1 (Hsa)
- tbx3.S (T-box 3 S homeolog): marker via orthology, IEA based on TBX3 (Hsa)
- il10.S: marker via orthology, IEA based on IL10 (Hsa)
- fgf7.L: marker via orthology, IEA based on FGF7 (Hsa)
- lef1.L: implicated via orthology, IEA based on LEF1 (Hsa)
- tnfrsf1a.L: marker via orthology, IEA based on TNFRSF1A (Hsa)
- stat3.L (signal transducer and activator of transcription 3 gene 1 L homeolog): implicated via orthology, IEA based on STAT3 (Hsa)
- gstp1.L: implicated via orthology, IEA based on GSTP1 (Hsa)
- aurka.S: implicated via orthology, IEA based on AURKA (Hsa)
- tsg101.L: marker via orthology, IEA based on TSG101 (Hsa)
- pecam1.S (platelet and endothelial cell adhesion molecule 1 S homeolog): marker via orthology, IEA based on PECAM1 (Hsa)
- il10.L: marker via orthology, IEA based on IL10 (Hsa)
- akt1.L (AKT serine/threonine kinase 1 L homeolog): implicated via orthology, IEA based on AKT1 (Hsa)
- yap1.L: implicated via orthology, IEA based on YAP1 (Hsa)
- mmp8.S: marker via orthology, IEA based on MMP8 (Hsa)
- ctnnb1.L: implicated via orthology, IEA based on CTNNB1 (Hsa)
- cd82.L: marker via orthology, IEA based on CD82 (Hsa)
- brca1.L: implicated via orthology, IEA based on BRCA1 (Hsa)
- ccn2.L: marker via orthology, IEA based on CCN2 (Hsa)
- runx3.S (RUNX family transcription factor 3 S homeolog): implicated via orthology, IEA based on RUNX3 (Hsa)
- ddr1.S (discoidin domain receptor tyrosine kinase 1 S homeolog): marker via orthology, IEA based on DDR1 (Hsa)
- pecam1.L: marker via orthology, IEA based on PECAM1 (Hsa)
- erbb2.L: implicated via orthology, IEA based on ERBB2 (Hsa)
- ebag9.L: marker via orthology, IEA based on EBAG9 (Hsa)
- fgf7.S: marker via orthology, IEA based on FGF7 (Hsa)
- smad10.L: implicated via orthology, IEA based on SMAD4 (Hsa)
- ilk.L: marker via orthology, IEA based on ILK (Hsa)
- cd82.S: marker via orthology, IEA based on CD82 (Hsa)
- nme2.L: marker via orthology, IEA based on NME2 (Hsa)
- ube2i.L: marker via orthology, IEA based on UBE2I (Hsa)
- opcml.L: implicated via orthology, IEA based on OPCML (Hsa)
- wrap53.L: implicated via orthology, IEA based on WRAP53 (Hsa) | marker via orthology, IEA based on WRAP53 (Hsa)
- jup.S: implicated via orthology, IEA based on JUP (Hsa)
- tsg101.S: marker via orthology, IEA based on TSG101 (Hsa)
- prkca.L: implicated via orthology, IEA based on PRKCA (Hsa)
- ctnnb1.S: implicated via orthology, IEA based on CTNNB1 (Hsa)
- myo6.L: implicated via orthology, IEA based on MYO6 (Hsa)
- mmp8.L: marker via orthology, IEA based on MMP8 (Hsa)
- tnfrsf1a.S (TNF receptor superfamily member 1A S homeolog): marker via orthology, IEA based on TNFRSF1A (Hsa)
- angpt1.L: marker via orthology, IEA based on ANGPT1 (Hsa)
- met.S: marker via orthology, IEA based on MET (Hsa)
- cdh13.L (cadherin 13 L homeolog): implicated via orthology, IEA based on CDH13 (Hsa)
- aurka.L: implicated via orthology, IEA based on AURKA (Hsa)
- pebp1.2.S: marker via orthology, IEA based on PEBP1 (Hsa)
- fgf2.L: marker via orthology, IEA based on FGF2 (Hsa)
- ghrh.L: marker via orthology, IEA based on GHRH (Hsa)
- ccng1.L: implicated via orthology, IEA based on CCNG1 (Hsa)
- calr.L: marker via orthology, IEA based on CALR (Hsa)
- itga8.S: implicated via orthology, IEA based on ITGA8 (Hsa)
- ilk.S: marker via orthology, IEA based on ILK (Hsa)
- cdh1.L: implicated via orthology, IEA based on CDH1 (Hsa)
- smad4.L: implicated via orthology, IEA based on SMAD4 (Hsa)
- pms2.L: implicated via orthology, IEA based on PMS2 (Hsa)
- spint1.S: marker via orthology, IEA based on SPINT1 (Hsa)
- bard1.L: implicated via orthology, IEA based on BARD1 (Hsa)
- ube2i.S: marker via orthology, IEA based on UBE2I (Hsa)
- htra2.S: marker via orthology, IEA based on HTRA2 (Hsa)
- ccng1.S: implicated via orthology, IEA based on CCNG1 (Hsa)
- fanca.L: implicated via orthology, IEA based on FANCA (Hsa)
- pot1.L (protection of telomeres 1 L homeolog): implicated via orthology, IEA based on POT1 (Hsa)
- akt1.S: implicated via orthology, IEA based on AKT1 (Hsa)
- crkl.L: marker via orthology, IEA based on CRKL (Hsa)
- eef1a2.S: implicated via orthology, IEA based on EEF1A2 (Hsa)
- apob.S (apolipoprotein B S homeolog): implicated via orthology, IEA based on APOB (Hsa)
- smad2.S: implicated via orthology, IEA based on SMAD2 (Hsa)
- tymp.L: marker via orthology, IEA based on TYMP (Hsa)
- ptgs1.S: marker via orthology, IEA based on PTGS1 (Hsa)
- rad51.S: implicated via orthology, IEA based on RAD51 (Hsa)
- f7.S: marker via orthology, IEA based on F7 (Hsa)
- rassf1.S: implicated via orthology, IEA based on RASSF1 (Hsa)
- cldn4.S: implicated via orthology, IEA based on CLDN4 (Hsa)
- runx3.L: implicated via orthology, IEA based on RUNX3 (Hsa)
- fgf1.L: marker via orthology, IEA based on FGF1 (Hsa)
- nme2.S: marker via orthology, IEA based on NME2 (Hsa)
- tnf.L: marker via orthology, IEA based on TNF (Hsa)
- nos3.L: implicated via orthology, IEA based on NOS3 (Hsa)
- apex1.S: implicated via orthology, IEA based on APEX1 (Hsa)
- anxa7.L: marker via orthology, IEA based on ANXA7 (Hsa)
- myo6.S: implicated via orthology, IEA based on MYO6 (Hsa)
- vegfc.L: marker via orthology, IEA based on VEGFC (Hsa)
- angpt1.S: marker via orthology, IEA based on ANGPT1 (Hsa)
- cyp19a1.L: implicated via orthology, IEA based on CYP19A1 (Hsa)
- spdef.S: marker via orthology, IEA based on SPDEF (Hsa)
- yap1.S: implicated via orthology, IEA based on YAP1 (Hsa)
- prss8.S: marker via orthology, IEA based on PRSS8 (Hsa)
- cdh13.S: implicated via orthology, IEA based on CDH13 (Hsa)
- utrn.L: marker via orthology, IEA based on UTRN (Hsa)
- pik3ca.S: implicated via orthology, IEA based on PIK3CA (Hsa)
- jak1.L: implicated via orthology, IEA based on JAK1 (Hsa)
- tnf.S: marker via orthology, IEA based on TNF (Hsa)
- jup.L: implicated via orthology, IEA based on JUP (Hsa)
- smad4.S: implicated via orthology, IEA based on SMAD4 (Hsa)
- rassf1.L: implicated via orthology, IEA based on RASSF1 (Hsa)
- sod2.S: implicated via orthology, IEA based on SOD2 (Hsa)
- apob.L: implicated via orthology, IEA based on APOB (Hsa)
- hif1a.L: marker via orthology, IEA based on HIF1A (Hsa)
- nbn.L: implicated via orthology, IEA based on NBN (Hsa)
- nasp.S: marker via orthology, IEA based on NASP (Hsa)
- fgf1.S: marker via orthology, IEA based on FGF1 (Hsa)
- pten.L: implicated via orthology, IEA based on PTEN (Hsa)
- comt.2.S: implicated via orthology, IEA based on COMT (Hsa) | marker via orthology, IEA based on COMT (Hsa)
- pten.S: implicated via orthology, IEA based on PTEN (Hsa)
- hmga2.S (high mobility group AT-hook 2 S homeolog): implicated via orthology, IEA based on HMGA2 (Hsa)
- cdh1.S: implicated via orthology, IEA based on CDH1 (Hsa)
- erbb2.S: implicated via orthology, IEA based on ERBB2 (Hsa)
- smad10.S (SMAD family member 10 S homeolog): implicated via orthology, IEA based on SMAD4 (Hsa)
- f2.L: marker via orthology, IEA based on F2 (Hsa)
- vegfc.S: marker via orthology, IEA based on VEGFC (Hsa)
- rad51.L: implicated via orthology, IEA based on RAD51 (Hsa)
- brca2.L: implicated via orthology, IEA based on BRCA2 (Hsa)
- comt.S: implicated via orthology, IEA based on COMT (Hsa) | marker via orthology, IEA based on COMT (Hsa)
- met.L: marker via orthology, IEA based on MET (Hsa)

Further genes annotated to more specific terms (133):
- akap6.L (A-kinase anchoring protein 6 L homeolog)
- akap6.S (A-kinase anchoring protein 6 S homeolog)
- akt2.L (v-akt murine thymoma viral oncogene homolog 2 L homeolog)
- akt2.S (v-akt murine thymoma viral oncogene homolog 2 S homeolog)
- amh.L (anti-Mullerian hormone L homeolog)
- amh.S (anti-Mullerian hormone S homeolog)
- amhr2.L (anti-Mullerian hormone receptor type II L homeolog)
- amhr2.S (anti-Mullerian hormone receptor type II S homeolog)
- arhgef10l.L (Rho guanine nucleotide exchange factor 10 like L homeolog)
- arid1a.L (AT-rich interaction domain 1A L homeolog)
- arid1a.S (AT-rich interaction domain 1A S homeolog)
- aspm.L (abnormal spindle microtubule assembly L homeolog)
- bmp7.2.L (bone morphogenetic protein 7, gene 2 L homeolog)
- bmp7.2.S (bone morphogenetic protein 7, gene 2 S homeolog)
- bmp7.L (bone morphogenetic protein 7, gene 1 L homeolog)
- bmp7.S (bone morphogenetic protein 7, gene 1 S homeolog)
- brd7.L (bromodomain containing 7 L homeolog)
- bsg.L (basigin (Ok blood group) L homeolog)
- bsg.S (basigin (Ok blood group) S homeolog)
- cabin1.L (calcineurin binding protein 1 L homeolog)
- casp6.L (caspase 6 L homeolog)
- cav1.L (caveolin 1 L homeolog)
- cav1.S (caveolin 1 S homeolog)
- ccnb1.2.L (cyclin B1 gene 2 L homeolog)
- ccnb1.2.S (cyclin B1 gene 2 S homeolog)
- ccnb1.L (cyclin B1 L homeolog)
- ccnb1.S (cyclin B1 S homeolog)
- ccnd1.L (cyclin D1 L homeolog)
- ccnd1.S (cyclin D1 S homeolog)
- ccnd2.L (cyclin D2 L homeolog)
- ccnd2.S (cyclin D2 S homeolog)
- cd44.L (CD44 molecule (IN blood group) L homeolog)
- cd44.S (CD44 molecule (IN blood group) S homeolog)
- cdkn2b.L (cyclin-dependent kinase inhibitor 2B L homeolog)
- cdkn2b.S (cyclin-dependent kinase inhibitor 2B S homeolog)
- cyp24a1.L (cytochrome P450 family 24 subfamily A member 1 L homeolog)
- cyp24a1.S (cytochrome P450 family 24 subfamily A member 1 S homeolog)
- daxx.L (death-associated protein 6 L homeolog)
- dusp1.L (dual specificity phosphatase 1 L homeolog)
- dusp1.S (dual specificity phosphatase 1 S homeolog)
- edn1.L (endothelin 1 L homeolog)
- edn1.S (endothelin 1 S homeolog)
- ehf.L (ETS homologous factor L homeolog)
- ehf.S (ETS homologous factor S homeolog)
- ercc2.L (excision repair cross-complementation group 2 L homeolog)
- fancf.L (FA complementation group F L homeolog)
- fgfr2.L (fibroblast growth factor receptor 2 L homeolog)
- fgfr2.S (fibroblast growth factor receptor 2 S homeolog)
- fhit.L (fragile histidine triad L homeolog)
- fhit.S (fragile histidine triad S homeolog)
- fubp1.L (far upstream element binding protein 1 L homeolog)
- fubp1.S (far upstream element binding protein 1 S homeolog)
- gstm1.S (glutathione S-transferase mu 1 S homeolog)
- gstt1.L (glutathione S-transferase theta 1 L homeolog)
- inha.L (inhibin subunit alpha L homeolog)
- inha.S (inhibin subunit alpha S homeolog)
- kif1b.L (kinesin family member 1B L homeolog)
- kif1b.S (kinesin family member 1B S homeolog)
- kiss1.S (kisspeptin S homeolog)
- kit.L (KIT proto-oncogene receptor tyrosine kinase L homeolog)
- kit.S (KIT proto-oncogene receptor tyrosine kinase S homeolog)
- l1cam.S (L1 cell adhesion molecule S homeolog)
- letmd1.L (LETM1 domain containing 1 L homeolog)
- letmd1.S (LETM1 domain containing 1 S homeolog)
- lhcgr.S (luteinizing hormone/choriogonadotropin receptor S homeolog)
- map2k1.L (mitogen-activated protein kinase kinase 1 L homeolog)
- map2k1.S (mitogen-activated protein kinase kinase 1 S homeolog)
- map2k4.L (mitogen-activated protein kinase kinase 4 L homeolog)
- map2k4.S (mitogen-activated protein kinase kinase 4 S homeolog)
- map2k6.L (mitogen-activated protein kinase kinase 6 L homeolog)
- mgmt.L (O-6-methylguanine-DNA methyltransferase L homeolog)
- mgmt.S (O-6-methylguanine-DNA methyltransferase S homeolog)
- mmp13.S (matrix metallopeptidase 13 S homeolog)
- mtus1.L (microtubule associated scaffold protein 1 L homeolog)
- mtus1.S (microtubule associated scaffold protein 1 S homeolog)
- ncam1.L (neural cell adhesion molecule 1 L homeolog)
- ncam1.S (neural cell adhesion molecule 1 S homeolog)
- ncoa4.L (nuclear receptor coactivator 4 L homeolog)
- ncoa4.S (nuclear receptor coactivator 4 S homeolog)
- ntm.L (neurotrimin L homeolog)
- ntm.S (neurotrimin S homeolog)
- pak1.L (p21 protein (Cdc42/Rac)-activated kinase 1 L homeolog)
- pak1.S (p21 protein (Cdc42/Rac)-activated kinase 1 S homeolog)
- palb2.L (partner and localizer of BRCA2 L homeolog)
- palb2.S (partner and localizer of BRCA2 S homeolog)
- plk1.L (polo like kinase 1 L homeolog)
- plk1.S (polo like kinase 1 S homeolog)
- plk3.L (polo-like kinase 3 L homeolog)
- plk3.S (polo-like kinase 3 S homeolog)
- prkar2b.L (protein kinase, cAMP-dependent, regulatory subunit type II beta L homeolog)
- prkar2b.S (protein kinase, cAMP-dependent, regulatory subunit type II beta S homeolog)
- prkci.L (protein kinase C iota L homeolog)
- prkci.S (protein kinase C iota S homeolog)
- ptges.L (prostaglandin E synthase L homeolog)
- ptges.S (prostaglandin E synthase S homeolog)
- ptgs2.L (prostaglandin-endoperoxide synthase 2 L homeolog)
- ptgs2.S (prostaglandin-endoperoxide synthase 2S homeolog)
- ptk2.L (protein tyrosine kinase 2 L homeolog)
- ptk2.S (protein tyrosine kinase 2 S homeolog)
- rad51c.L (RAD51 paralog C L homeolog)
- rad51d.L (RAD51 paralog D L homeolog)
- rhoa.2.S (ras homolog gene family, member A, gene 2 S homeolog)
- rhoa.L (ras homolog family member A L homeolog)
- rhoa.S (ras homolog family member A S homeolog)
- rhoc.L (ras homolog family member C L homeolog)
- rhoc.S (ras homolog family member C S homeolog)
- sall4.L (spalt-like transcription factor 4 L homeolog)
- sall4.S (spalt-like transcription factor 4 S homeolog)
- sgk1.L (serum/glucocorticoid regulated kinase 1 L homeolog)
- sgk1.S (serum/glucocorticoid regulated kinase 1 S homeolog)
- six1.L (SIX homeobox 1 L homeolog)
- six1.S (SIX homeobox 1 S homeolog)
- socs1.L (suppressor of cytokine signaling 1 L homeolog)
- socs1.S (suppressor of cytokine signaling 1 S homeolog)
- socs2.L (suppressor of cytokine signaling 2 L homeolog)
- socs2.S (suppressor of cytokine signaling 2 S homeolog)
- sparc.L (secreted protein, acidic, cysteine-rich (osteonectin) L homeolog)
- sparc.S (secreted protein, acidic, cysteine-rich (osteonectin) S homeolog)
- srsf3.L (serine/arginine-rich splicing factor 3 L homeolog)
- srsf3.S (serine/arginine-rich splicing factor 3 S homeolog)
- st14.L (suppression of tumorigenicity 14 L homeolog)
- st14.S (suppression of tumorigenicity 14 S homeolog)
- stk11.L (serine/threonine kinase 11 L homeolog)
- stk11.S (serine/threonine kinase 11 S homeolog)
- tab2.L (TGF-beta activated kinase 1 (MAP3K7) binding protein 2 L homeolog)
- tab2.S (TGF-beta activated kinase 1 (MAP3K7) binding protein 2 S homeolog)
- tp53.L (tumor protein p53 L homeolog)
- tp53.S (tumor protein p53 S homeolog)
- vegfa.L (vascular endothelial growth factor A L homeolog)
- vegfa.S (vascular endothelial growth factor A S homeolog)
- vegfd.L (vascular endothelial growth factor D)
- wt1.L (WT1 transcription factor L homeolog)
- wt1.S (WT1 transcription factor S homeolog)
